Organism: Homo sapiens
Source: Human Reference Atlas ASCT+B tables
Organ: lymph node
References: Hsu SM, Jaffe ES. Phenotypic expression of B-lymphocytes. 2. Immunoglobulin expression of germinal center cells. Am J Pathol. 1984 Mar;1143:396-402. PMID: 6364822; PMCID: PMC1900414.

Gene markers (4):
- SDC1 (syndecan 1)
- CD38 (CD38 molecule)
- PRDM1 (PR/SET domain 1)
- IRF4 (interferon regulatory factor 4)

Protein markers (6):
CD79a+, CD27+, CD138+, IRF4+, CD20-, CD38++

Cell type: Plasma Cell, lymph node
Located in: Paracortical Cord; Medullary Cord
